# positive regulation of leukocyte migration

Organism: Sus scrofa
Source: Gene Ontology annotations
Aspect: biological process
Evidence codes: IEA electronic annotation; ISS sequence or structural similarity

Any process that activates or increases the frequency, rate, or extent of leukocyte migration.

Genes annotated directly (4):
- MIA3 (MIA SH3 domain ER export factor 3): involved in, IEA
- TNFRSF18 (TNF receptor superfamily member 18): involved in, IEA
- TNFSF18 (TNF superfamily member 18): involved in, IEA
- ZP3 (zona pellucida glycoprotein 3): involved in, IEA; ISS

Further genes annotated to more specific terms (66):
A0A8W4FHP1, ABL1, ADAM10, ADAM17, ADAM8, AGER, AIF1, AKIRIN1, APP, ASCL2, C3AR1, C5AR1, CALR, CCL19, CCL3L1, CCR1, CCR2, CCR6, CD74, CMKLR1, CREB3, CSF1, CX3CR1, CXCL12, DOCK8,
EDN2, F2RL1, F7, FGD4, FUT4, GAS6, ICAM1, IL12A, IL23A, ITGB3, JAM2, LOC100737180, LOC102166402, LOC110260995, LYVE1, MADCAM1, MCU, MDK, MMP14, MOSPD2, MSTN, OXSR1, P4HB, PERP, PGF,
PLVAP, PTK2B, PTN, RARRES2, RHOA, S100A14, SERPINE1, TREM2, VEGFA, VEGFB, VEGFC, VEGFD, WNK1, WNT5A, XCL1, ZNF580

Identifier: GO:0002687
Synonyms: positive regulation of immune cell migration; positive regulation of leucocyte migration; up regulation of leukocyte migration; up-regulation of leukocyte migration; upregulation of leukocyte migration
Parent terms: is a positive regulation of immune system process; is a regulation of leukocyte migration; is a positive regulation of cell migration
Regulates: positively regulates leukocyte migration
Child terms with annotated genes: positive regulation of leukocyte chemotaxis (48); positive regulation of cellular extravasation (9); positive regulation of mononuclear cell migration (44); positive regulation of neutrophil migration (15)
